Organism: Homo sapiens
Source: Harmonizome dataset Pathway Commons Protein-Protein Interactions
Set type: interacting protein
Association: protein-protein associations from low-throughput or high-throughput protein-protein interaction data
Measurement: association by data aggregation

Genes (97):
- A2M (alpha-2-macroglobulin)
- ABR (ABR activator of RhoGEF and GTPase)
- AKAP13 (A-kinase anchoring protein 13)
- ARAP1 (ArfGAP with RhoGAP domain, ankyrin repeat and PH domain 1)
- ARAP2 (ArfGAP with RhoGAP domain, ankyrin repeat and PH domain 2)
- ARAP3 (ArfGAP with RhoGAP domain, ankyrin repeat and PH domain 3)
- ARHGAP1 (Rho GTPase activating protein 1)
- ARHGAP11A (Rho GTPase activating protein 11A)
- ARHGAP11B (Rho GTPase activating protein 11B)
- ARHGAP12 (Rho GTPase activating protein 12)
- ARHGAP15 (Rho GTPase activating protein 15)
- ARHGAP17 (Rho GTPase activating protein 17)
- ARHGAP18 (Rho GTPase activating protein 18)
- ARHGAP19 (Rho GTPase activating protein 19)
- ARHGAP20 (Rho GTPase activating protein 20)
- ARHGAP22 (Rho GTPase activating protein 22)
- ARHGAP23 (Rho GTPase activating protein 23)
- ARHGAP24 (Rho GTPase activating protein 24)
- ARHGAP25 (Rho GTPase activating protein 25)
- ARHGAP26 (Rho GTPase activating protein 26)
- ARHGAP28 (Rho GTPase activating protein 28)
- ARHGAP29 (Rho GTPase activating protein 29)
- ARHGAP30 (Rho GTPase activating protein 30)
- ARHGAP31 (Rho GTPase activating protein 31)
- ARHGAP33 (Rho GTPase activating protein 33)
- ARHGAP35 (Rho GTPase activating protein 35)
- ARHGAP36 (Rho GTPase activating protein 36)
- ARHGAP39 (Rho GTPase activating protein 39)
- ARHGAP4 (Rho GTPase activating protein 4)
- ARHGAP40 (Rho GTPase activating protein 40)
- ARHGAP44 (Rho GTPase activating protein 44)
- ARHGAP45 (Rho GTPase activating protein 45)
- ARHGAP5 (Rho GTPase activating protein 5)
- ARHGAP6 (Rho GTPase activating protein 6)
- ARHGAP8 (Rho GTPase activating protein 8)
- ARHGAP9 (Rho GTPase activating protein 9)
- ARHGEF11 (Rho guanine nucleotide exchange factor 11)
- ARHGEF12 (Rho guanine nucleotide exchange factor 12)
- ARHGEF16 (Rho guanine nucleotide exchange factor 16)
- ARHGEF17 (Rho guanine nucleotide exchange factor 17)
- ARHGEF18 (Rho/Rac guanine nucleotide exchange factor 18)
- ARHGEF2 (Rho/Rac guanine nucleotide exchange factor 2)
- ARHGEF3 (Rho guanine nucleotide exchange factor 3)
- ARHGEF4 (Rho guanine nucleotide exchange factor 4)
- ARHGEF6 (Rac/Cdc42 guanine nucleotide exchange factor 6)
- ARHGEF7 (Rho guanine nucleotide exchange factor 7)
- ARHGEF9 (Cdc42 guanine nucleotide exchange factor 9)
- BCR (BCR activator of RhoGEF and GTPase)
- CHN1 (chimerin 1)
- CHN2 (chimerin 2)
- DEPDC1B (DEP domain containing 1B)
- DEPDC7 (DEP domain containing 7)
- DLC1 (DLC1 Rho GTPase activating protein)
- ECT2 (epithelial cell transforming 2)
- FAM13A (family with sequence similarity 13 member A)
- FAM13B (family with sequence similarity 13 member B)
- FGD1 (FYVE, RhoGEF and PH domain containing 1)
- FGD2 (FYVE, RhoGEF and PH domain containing 2)
- FGD3 (FYVE, RhoGEF and PH domain containing 3)
- FGD4 (FYVE, RhoGEF and PH domain containing 4)
- GMIP (GEM interacting protein)
- INPP5B (inositol polyphosphate-5-phosphatase B)
- ITSN1 (intersectin 1)
- KALRN (kalirin RhoGEF kinase)
- MCF2 (MCF.2 cell line derived transforming sequence)
- MCF2L (MCF.2 cell line derived transforming sequence like)
- MYO9B (myosin IXB)
- NCK2 (NCK adaptor protein 2)
- NET1 (neuroepithelial cell transforming 1)
- NGEF (neuronal guanine nucleotide exchange factor)
- OBSCN (obscurin, cytoskeletal calmodulin and titin-interacting RhoGEF)
- OCRL (OCRL inositol polyphosphate-5-phosphatase)
- OPHN1 (oligophrenin 1)
- PIK3R2 (phosphoinositide-3-kinase regulatory subunit 2)
- PLEKHG2 (pleckstrin homology and RhoGEF domain containing G2)
- PLEKHG5 (pleckstrin homology and RhoGEF domain containing G5)
- RACGAP1 (Rac GTPase activating protein 1)
- RALBP1 (ralA binding protein 1)
- RASGRF2 (Ras protein specific guanine nucleotide releasing factor 2)
- SOS1 (SOS Ras/Rac guanine nucleotide exchange factor 1)
- SOS2 (SOS Ras/Rho guanine nucleotide exchange factor 2)
- SRGAP1 (SLIT-ROBO Rho GTPase activating protein 1)
- SRGAP2 (SLIT-ROBO Rho GTPase activating protein 2)
- SRGAP3 (SLIT-ROBO Rho GTPase activating protein 3)
- STARD13 (StAR related lipid transfer domain containing 13)
- STARD8 (StAR related lipid transfer domain containing 8)
- SYDE1 (synapse defective Rho GTPase activating protein 1)
- SYDE2 (synapse defective Rho GTPase homolog 2)
- TAGAP (T cell activation RhoGTPase activating protein)
- TIAM1 (TIAM Rac1 associated GEF 1)
- TIAM2 (TIAM Rac1 associated GEF 2)
- TRIO (trio Rho guanine nucleotide exchange factor)
- TRIP10 (thyroid hormone receptor interactor 10)
- UBC (ubiquitin C)
- VAV1 (vav guanine nucleotide exchange factor 1)
- VAV2 (vav guanine nucleotide exchange factor 2)
- VAV3 (vav guanine nucleotide exchange factor 3)

Gene set: RHOV
ras homolog family member V.  (NCBI Entrez Gene Database, 171177)
Link: http://www.ncbi.nlm.nih.gov/gene/171177
